Organism: Rattus norvegicus
Source: Reactome, Enrichment Map gene sets
Note: members projected from human orthologs

Genes (85):
- Adrm1 (ADRM1 26S proteasome ubiquitin receptor)
- Akt1 (AKT serine/threonine kinase 1)
- Akt2 (AKT serine/threonine kinase 2)
- Akt3 (AKT serine/threonine kinase 3)
- Chd3 (chromodomain helicase DNA binding protein 3)
- Chd4 (chromodomain helicase DNA binding protein 4)
- Csnk2a1 (casein kinase 2 alpha 1)
- Csnk2a2 (casein kinase 2 alpha 2)
- Csnk2b (casein kinase 2 beta)
- ENSRNOG00000066475
- Frk (fyn-related Src family tyrosine kinase)
- Gatad2a (GATA zinc finger domain containing 2A)
- Gatad2b (GATA zinc finger domain containing 2B)
- Hdac1 (histone deacetylase 1)
- Hdac2 (histone deacetylase 2)
- Lamtor1 (late endosomal/lysosomal adaptor, MAPK and MTOR activator 1)
- Lamtor3 (late endosomal/lysosomal adaptor, MAPK and MTOR activator 3)
- Lamtor4 (late endosomal/lysosomal adaptor, MAPK and MTOR activator 4)
- Lamtor5 (late endosomal/lysosomal adaptor, MAPK and MTOR activator 5)
- Maf1 (MAF1 negative regulator of RNA polymerase III)
- Mbd3 (methyl-CpG binding domain protein 3)
- Mkrn1 (makorin ring finger protein 1)
- Mlst8 (MTOR associated protein MLST8)
- Mta1 (metastasis associated 1)
- Mta2 (metastasis associated 1 family, member 2)
- Mta3 (metastasis associated 1 family, member 3)
- Mtor (mechanistic target of rapamycin kinase)
- Nedd4 (NEDD4 E3 ubiquitin protein ligase)
- Otud3 (OTU deubiquitinase 3)
- Pml (PML nuclear body scaffold)
- Prex2 (phosphatidylinositol-3,4,5-trisphosphate-dependent Rac exchange factor 2)
- Psma1 (proteasome 20S subunit alpha 1)
- Psma2 (proteasome 20S subunit alpha 2)
- Psma3 (proteasome 20S subunit alpha 3)
- Psma4 (proteasome 20S subunit alpha 4)
- Psma5 (proteasome 20S subunit alpha 5)
- Psma6 (proteasome 20S subunit alpha 6)
- Psma7 (proteasome 20S subunit alpha 7)
- Psmb1 (proteasome 20S subunit beta 1)
- Psmb2 (proteasome 20S subunit beta 2)
- Psmb3 (proteasome 20S subunit beta 3)
- Psmb4 (proteasome 20S subunit beta 4)
- Psmb5 (proteasome 20S subunit beta 5)
- Psmb6 (proteasome 20S subunit beta 6)
- Psmb6l1 (proteasome 20S subunit beta 6 like 1)
- Psmb7 (proteasome 20S subunit beta 7)
- Psmc1 (proteasome 26S subunit, ATPase 1)
- Psmc2 (proteasome 26S subunit, ATPase 2)
- Psmc3 (proteasome 26S subunit, ATPase 3)
- Psmc4 (proteasome 26S subunit, ATPase 4)
- Psmc5 (proteasome 26S subunit, ATPase 5)
- Psmc6 (proteasome 26S subunit, ATPase 6)
- Psmd1 (proteasome 26S subunit, non-ATPase 1)
- Psmd11 (proteasome 26S subunit, non-ATPase 11)
- Psmd12 (proteasome 26S subunit, non-ATPase 12)
- Psmd13 (proteasome 26S subunit, non-ATPase 13)
- Psmd14 (proteasome 26S subunit, non-ATPase 14)
- Psmd2 (proteasome 26S subunit ubiquitin receptor, non-ATPase 2)
- Psmd3 (proteasome 26S subunit, non-ATPase 3)
- Psmd6 (proteasome 26S subunit, non-ATPase 6)
- Psmd7 (proteasome 26S subunit, non-ATPase 7)
- Psmd8 (proteasome 26S subunit, non-ATPase 8)
- Pten (phosphatase and tensin homolog)
- Rbbp7 (RB binding protein 7, chromatin remodeling factor)
- Rheb (Ras homolog, mTORC1 binding)
- Rnf146 (ring finger protein 146)
- Rps27a (ribosomal protein S27a)
- Rptor (regulatory associated protein of MTOR, complex 1)
- Rraga (Ras-related GTP binding A)
- Rragb (Ras-related GTP binding B)
- Rragc (Ras-related GTP binding C)
- Rragd (Ras-related GTP binding D)
- Sall4 (spalt-like transcription factor 4)
- Slc38a9 (solute carrier family 38, member 9)
- Stub1 (STIP1 homology and U-box containing protein 1)
- Tnks (tankyrase)
- Tnks2 (tankyrase 2)
- Trim27 (tripartite motif-containing 27)
- Ubb (ubiquitin B)
- Ubbl1 (ubiquitin B like 1)
- Ubc (ubiquitin C)
- Usp13 (ubiquitin specific peptidase 13)
- Usp7 (ubiquitin specific peptidase 7)
- Wwp2 (WW domain containing E3 ubiquitin protein ligase 2)
- Xiap (X-linked inhibitor of apoptosis)

Pathway: PTEN Regulation
Identifier: 10186675
